Gene set: hyperinsulinemic
Species: Homo sapiens
Database: Harmonizome dataset GeneRIF Biological Term Annotations
Set type: biological term
Association: gene-biological term associations from literature-supported statements describing functions of genes
Measurement: association by literature curation

Genes (15):
ABCC8, ADIPOQ, APOB, CCN2, EDN1, GCK, GHRL, GLUD1, HADH, HNF4A, IGF2, INS, KCNJ11, LEP, STK11
